Organism: Homo sapiens
Source: Probes & Drugs

Targets (7):
- GRIN1 (glutamate ionotropic receptor NMDA type subunit 1): biochemical pActivity 6.46
- GRIN2A (glutamate ionotropic receptor NMDA type subunit 2A): biochemical pActivity 6.46
- GRIN2B (glutamate ionotropic receptor NMDA type subunit 2B): biochemical pActivity 6.46
- GRIN2C (glutamate ionotropic receptor NMDA type subunit 2C): biochemical pActivity 6.46
- GRIN2D (glutamate ionotropic receptor NMDA type subunit 2D): biochemical pActivity 6.46
- GRIN3A (glutamate ionotropic receptor NMDA type subunit 3A): biochemical pActivity 6.46
- GRIN3B (glutamate ionotropic receptor NMDA type subunit 3B): biochemical pActivity 6.46

Compound: N-Methyl-1-phenylcyclohexanamine
